# Resmetirom

Organism: Homo sapiens
Source: Probes & Drugs

Targets (4):
- CYP2C8 (cytochrome P450 family 2 subfamily C member 8): biochemical pActivity 6.05
- CYP2C9 (cytochrome P450 family 2 subfamily C member 9): biochemical pActivity 4.66
- THRA (thyroid hormone receptor alpha): agonist; biochemical pActivity 5.43; cellular pActivity 5.38
- THRB (thyroid hormone receptor beta): agonist, partial agonist; biochemical pActivity 6.68; cellular pActivity 6.35; drug target
